Organism: Rattus norvegicus
Source: Gene Ontology annotations
Aspect: molecular function
Evidence codes: IEA electronic annotation; IMP mutant phenotype; IPI physical interaction; ISO sequence orthology

Genes annotated directly (8):
- Rph3al (rabphilin 3A-like (without C2 domains)): enables, IPI with RGD:1550839 PMID:9367993
- Afdn (afadin, adherens junction formation factor): enables, IPI with Lmo7 PMID:15140894
- Ldb2: enables, ISO
- Ldb1: enables, IEA; ISO
- Actn2 (actinin alpha 2): enables, IEA; ISO
- Tln1 (talin 1): enables, ISO
- Ripk2 (receptor-interacting serine-threonine kinase 2): enables, IEA; ISO
- Isl1 (ISL LIM homeobox 1): enables, IMP PMID:26260513

GO term: LIM domain binding
Binding to a LIM domain (for Lin-11 Isl-1 Mec-3) of a protein, a domain with seven conserved cysteine residues and a histidine, that binds two zinc ions and acts as an interface for protein-protein interactions.
Identifier: GO:0030274
Parent terms: is a protein domain specific binding
